CAMK2D (Homo sapiens): relations recorded in curated interaction databases

CAMK2D interacts with ABI1 (IntAct) [PMID 29426014]; ABI2 (IntAct) [PMID 29426014]; ACBD6 (IntAct) [PMID 26621918]; ACTN2 (HPRD) [PMID 16120608]; ACTR1A (BioGRID) [PMID 36736316]; AGPAT5 (BioGRID) [PMID 36736316]; AIM2 (IntAct/BioGRID) [PMID 25665578]; AKT1 (BioGRID) [PMID 24462114]; ALAS1 (IntAct/BioGRID) [PMID 28514442]; AMER1 (IntAct) [PMID 29426014]; AP2A2 (IntAct) [PMID 29426014]; APBA2 (IntAct) [PMID 29426014]; APPBP2 (IntAct) [PMID 29426014]; ARHGAP25 (IntAct/BioGRID) [PMID 26186194, 32203420]; ARHGAP29 (IntAct/BioGRID) [PMID 32203420]; ARL2BP (IntAct/BioGRID) [PMID 21988832]; ARMCX5 (BioGRID) [PMID 33961781]; ARRB2 (IntAct/BioGRID) [PMID 17620599]; ASXL1 (BioGRID) [PMID 32683582]; ATG16L1 (BioGRID) [PMID 30196744]; BAG5 (BioGRID) [PMID 32850835]; BANP (IntAct/BioGRID) [PMID 25416956, 31515488]; BAP1 (IntAct/BioGRID) [PMID 28514442, 33961781, 35446349]; BCKDK (IntAct/BioGRID) [PMID 32707033]; BIRC6 (IntAct) [PMID 29426014].
CAMK2D interacts with BOD1L1 (IntAct/BioGRID) [PMID 28514442, 33961781]; BRCA1 (BioGRID) [PMID 26831064]; BTF3 (IntAct) [PMID 29426014]; C6orf141 (IntAct/BioGRID) [PMID 28514442]; CALM1 (DIP/BioGRID) [PMID 20668654, 33961781, 35271311]; CALM2 (IntAct/DIP/BioGRID) [PMID 20668654, 33961781, 35271311]; CALM3 (DIP/BioGRID) [PMID 20668654, 33961781, 35271311]; CAMK2A (IntAct/DIP/BioGRID/HPRD) [PMID 9115241, 17353931, 20668654, 25852190, 28514442, 29426014 and 4 more]; CAMK2B (IntAct/DIP/BioGRID/HPRD) [PMID 9115241, 16185778, 20668654, 28514442, 29426014, 32296183 and 2 more]; CAMK2G (IntAct/DIP/BioGRID/HPRD) [PMID 9115241, 20668654, 28514442, 29426014, 32296183, 32707033 and 2 more]; CAMK2N1 (IntAct/BioGRID) [PMID 32707033, 36736316]; CAMSAP1 (IntAct) [PMID 29426014]; CCNF (BioGRID) [PMID 36114006]; CCT8L2 (BioGRID) [PMID 33961781]; CD5 (HPRD) [PMID 9692886]; CDK5RAP3 (IntAct) [PMID 29426014]; CDKN1A (BioGRID) [PMID 23443559]; CEP170 (IntAct/BioGRID) [PMID 26638075]; CEP76 (BioGRID) [PMID 23443559]; CFAP410 (IntAct/BioGRID) [PMID 28514442]; CFTR (IntAct) [PMID 36012204]; CGAS (BioGRID) [PMID 30471916]; CIBAR2 (IntAct/BioGRID) [PMID 32707033, 36736316]; CLEC16A (BioGRID) [PMID 36538041]; CREM (HPRD) [PMID 8404858].
CAMK2D interacts with CSAG2 (IntAct) [PMID 32761762]; CSAG3 (IntAct) [PMID 32761762]; CTBP1 (IntAct) [PMID 31041561]; CTNND1 (IntAct) [PMID 29426014]; CUL3 (BioGRID) [PMID 35563538]; CUL4A (BioGRID) [PMID 32235678]; CUL7 (IntAct) [PMID 29426014]; CXXC1 (IntAct/BioGRID) [PMID 28514442, 33961781]; CYFIP1 (IntAct) [PMID 29426014]; CYFIP2 (IntAct) [PMID 29426014]; CYLD (IntAct/BioGRID) [PMID 19615732]; DACT2 (BioGRID) [PMID 26186194]; DBNL (IntAct/BioGRID) [PMID 29426014]; DDHD1 (IntAct) [PMID 29426014]; DDX39A (BioGRID) [PMID 32393512]; DIDO1 (IntAct/BioGRID) [PMID 28514442]; DNAH14 (IntAct/BioGRID) [PMID 28514442, 33961781]; DNAL4 (IntAct/BioGRID) [PMID 25416956, 31515488, 33961781]; DNMBP (IntAct) [PMID 29426014]; DOCK7 (IntAct) [PMID 29426014]; DPH1 (IntAct/BioGRID) [PMID 28514442, 33961781]; DPM1 (IntAct/BioGRID) [PMID 32707033]; DTL (IntAct/BioGRID) [PMID 28514442]; DVL2 (IntAct) [PMID 29426014]; DYRK1A (BioGRID) [PMID 30979931].
CAMK2D interacts with ECHS1 (IntAct/BioGRID) [PMID 26186194, 28514442]; EGLN3 (BioGRID) [PMID 26972000]; EIF4B (IntAct) [PMID 18486612]; ELP1 (BioGRID) [PMID 33961781]; ELP2 (BioGRID) [PMID 33961781]; ELP3 (IntAct/BioGRID) [PMID 28514442, 33961781]; ENO3 (IntAct/BioGRID) [PMID 32707033]; EPB41L4B (BioGRID) [PMID 33961781]; EPHA10 (IntAct/BioGRID) [PMID 25416956]; ERBB3 (IntAct/BioGRID) [PMID 35384245]; ERCC8 (BioGRID) [PMID 26871637]; ESR2 (BioGRID) [PMID 29509190]; FAM163B (BioGRID) [PMID 33961781]; FAM171B (IntAct/BioGRID) [PMID 21988832]; FBLIM1 (IntAct) [PMID 29426014]; FGFR3 (IntAct/BioGRID) [PMID 35384245]; FKBP1B (IntAct/BioGRID) [PMID 25416956]; FKBP5 (IntAct) [PMID 29426014]; FLNB (IntAct) [PMID 29426014]; FNDC3B (IntAct/BioGRID) [PMID 25416956, 29426014]; FXR2 (IntAct/BioGRID) [PMID 25416956, 29395067]; GCC2 (IntAct/BioGRID) [PMID 32707033]; GCN1 (IntAct/BioGRID) [PMID 32707033]; GPRASP1 (IntAct) [PMID 29426014]; GRB2 (IntAct) [PMID 12577067].
CAMK2D interacts with GRIN2B (HPRD) [PMID 16436603]; GTF2H4 (BioGRID) [PMID 36736316]; GUSBP5 (BioGRID) [PMID 33961781]; H2AC4 (BioGRID) [PMID 27248496]; H2AC8 (BioGRID) [PMID 27248496]; H4C1 (BioGRID) [PMID 27248496]; H4C11 (BioGRID) [PMID 27248496]; H4C12 (BioGRID) [PMID 27248496]; H4C13 (BioGRID) [PMID 27248496]; H4C14 (BioGRID) [PMID 27248496]; H4C15 (BioGRID) [PMID 27248496]; H4C16 (BioGRID) [PMID 27248496]; H4C2 (BioGRID) [PMID 27248496]; H4C3 (BioGRID) [PMID 27248496]; H4C4 (BioGRID) [PMID 27248496]; H4C5 (BioGRID) [PMID 27248496]; H4C6 (BioGRID) [PMID 27248496]; H4C8 (BioGRID) [PMID 27248496]; H4C9 (BioGRID) [PMID 27248496]; HAUS2 (BioGRID) [PMID 23443559]; HCFC1 (IntAct/BioGRID) [PMID 28514442]; HDAC4 (BioGRID) [PMID 16767219, 17179159, 27684187, 31040226]; HNF4A (BIND) [PMID 14988562]; HNMT (IntAct/BioGRID) [PMID 21988832]; HSP90AA1 (BioGRID) [PMID 22939624].
CAMK2D interacts with HSP90AB1 (IntAct) [PMID 22939624]; HSPA8 (IntAct/BioGRID) [PMID 29568061, 32687490]; IFI16 (BioGRID) [PMID 25665578]; IFIH1 (IntAct) [PMID 29251827]; IFNGR2 (IntAct/BioGRID) [PMID 21988832]; IKBKG (IntAct) [PMID 14743216]; INPPL1 (IntAct) [PMID 29426014]; IQCF1 (BioGRID) [PMID 26186194]; ITPR1 (IntAct/BioGRID) [PMID 29426014, 32707033]; ITPR2 (IntAct/BioGRID) [PMID 29426014, 32707033]; ITPR3 (IntAct/BioGRID) [PMID 32707033]; ITPRID2 (IntAct/BioGRID) [PMID 32707033]; JUN (IntAct) [PMID 25609649]; KANSL3 (IntAct/BioGRID) [PMID 28514442, 33961781]; KBTBD2 (IntAct) [PMID 29426014]; KIF3C (IntAct) [PMID 29426014]; KIFAP3 (IntAct) [PMID 29426014]; LIN54 (IntAct/BioGRID) [PMID 28514442, 33961781]; LMBR1L (BioGRID) [PMID 31073040]; LMTK2 (IntAct) [PMID 29426014]; MAGEA3 (BioGRID) [PMID 31267705]; MAGEA9 (BioGRID) [PMID 33961781]; MAGEA9B (BioGRID) [PMID 33961781]; MAGEB4 (IntAct/BioGRID) [PMID 26186194, 28514442]; MAGED1 (IntAct) [PMID 29426014].
CAMK2D interacts with MAP10 (BioGRID) [PMID 33961781]; MAP7 (IntAct/BioGRID) [PMID 28514442]; MAPT (IntAct) [PMID 32812023, 35063084]; MCM5 (BioGRID) [PMID 33961781]; MOAP1 (IntAct/BioGRID) [PMID 25416956]; MOK (IntAct/BioGRID) [PMID 28514442, 33961781]; MRM2 (IntAct/BioGRID) [PMID 28514442, 33961781]; MRPL11 (IntAct/BioGRID) [PMID 25416956, 31515488]; MTA2 (IntAct) [PMID 29426014]; MTG1 (IntAct/BioGRID) [PMID 28514442, 33961781]; MYC (IntAct/BioGRID) [PMID 21150319, 27107014, 29467282]; MYLK (IntAct) [PMID 29426014]; MYO10 (BioGRID) [PMID 36861887]; MYO1B (BioGRID) [PMID 36736316]; N4BP2 (IntAct) [PMID 29426014]; NACAD (IntAct) [PMID 29426014]; NCKAP1 (IntAct) [PMID 29426014]; NDUFA8 (BioGRID) [PMID 26186194]; NEDD1 (IntAct/BioGRID) [PMID 28514442, 33961781]; NEK1 (IntAct/BioGRID) [PMID 28514442]; NEURL4 (IntAct) [PMID 29426014]; NF1 (BioGRID) [PMID 36736316]; NIN (IntAct/BioGRID) [PMID 26638075]; NINL (BioGRID) [PMID 26485645]; NPAS1 (BioGRID) [PMID 33961781].
CAMK2D interacts with NR3C1 (BioGRID) [PMID 33961781]; NUDCD1 (IntAct) [PMID 29021621]; OGT (IntAct/BioGRID) [PMID 28514442, 32707033]; OVOL2 (BioGRID) [PMID 35896951]; PDE4A (IntAct/BioGRID) [PMID 32707033]; PEX5 (IntAct) [PMID 29426014]; PFN1 (BioGRID) [PMID 33596420]; PGAM2 (BioGRID) [PMID 33961781]; PHKB (BioGRID) [PMID 36736316]; PIM3 (IntAct/BioGRID) [PMID 32707033]; PIP5K1A (IntAct/BioGRID) [PMID 28514442, 33961781]; PJA2 (IntAct) [PMID 29426014]; PKN3 (IntAct/BioGRID) [PMID 32707033]; PLEKHA4 (BioGRID) [PMID 31091453]; PLEKHG7 (BioGRID) [PMID 33961781]; PLK4 (BioGRID) [PMID 27872092]; PNPLA6 (IntAct/BioGRID) [PMID 32707033]; POLR1E (BioGRID) [PMID 34079125]; POLR2C (BioGRID) [PMID 34079125]; POM121 (BioGRID) [PMID 33961781]; POM121C (BioGRID) [PMID 33961781]; PON2 (IntAct/BioGRID) [PMID 32707033]; PPFIBP1 (IntAct) [PMID 29426014]; PPP2CA (BioGRID) [PMID 36736316]; PPP2CB (BioGRID) [PMID 36736316].
CAMK2D interacts with PRKAG1 (IntAct/BioGRID) [PMID 32707033]; PRKAG3 (IntAct/BioGRID) [PMID 32707033]; PRKAR1A (IntAct/BioGRID) [PMID 32707033]; PRKN (BioGRID) [PMID 35256949, 35509820]; PRNP (IntAct/BioGRID) [PMID 29791485]; PTK2 (BioGRID) [PMID 34079125]; PUSL1 (IntAct/BioGRID) [PMID 28514442, 33961781]; RBM42 (IntAct/BioGRID) [PMID 28514442, 33961781]; RBM8A (BioGRID) [PMID 36736316]; RBPJ (IntAct/BioGRID) [PMID 28514442, 33961781]; RCHY1 (IntAct/BioGRID) [PMID 27519799]; REC8 (IntAct) [PMID 29426014]; RECQL4 (BioGRID) [PMID 29229926]; RELA (IntAct) [PMID 29426014]; RNF4 (IntAct/BioGRID) [PMID 32296183]; RPN2 (BioGRID) [PMID 36168628]; RPS18 (BioGRID/HPRD) [PMID 12145273]; RPS4X (IntAct/BioGRID) [PMID 21988832]; RRAD (HPRD) [PMID 9115241]; RYR2 (IntAct/DIP) [PMID 20479242]; SCN5A (IntAct) [PMID 22514276]; SCRN2 (BioGRID) [PMID 26186194]; SENP5 (IntAct/BioGRID) [PMID 28514442, 33961781]; SETD1A (IntAct/BioGRID) [PMID 28514442, 33961781]; SFN (IntAct) [PMID 36931259].
CAMK2D interacts with SH2D1A (BioGRID) [PMID 36736316]; SH2D3C (IntAct/BioGRID) [PMID 31980649]; SHISA6 (BioGRID) [PMID 33961781]; SKAP2 (IntAct/BioGRID) [PMID 32707033]; SMAD4 (BIND) [PMID 15761153]; SMARCB1 (BioGRID) [PMID 27229929]; SMC1A (IntAct) [PMID 29426014]; SMC3 (IntAct) [PMID 29426014]; SMN1 (IntAct) [PMID 29426014]; SMN2 (IntAct) [PMID 29426014]; SPATA24 (IntAct/BioGRID) [PMID 21988832]; SPATA2L (IntAct) [PMID 29426014]; SRPK1 (IntAct/BioGRID) [PMID 23602568]; SSH3 (BioGRID) [PMID 33961781]; SSR1 (IntAct/BioGRID) [PMID 32707033]; STAT1 (HPRD) [PMID 11972023]; STAT2 (IntAct) [PMID 29426014]; STAU1 (BioGRID) [PMID 36232890]; STIP1 (IntAct) [PMID 18486612]; TBCK (IntAct/BioGRID) [PMID 32707033]; TBK1 (IntAct) [PMID 29426014]; TFCP2 (IntAct) [PMID 29426014]; THUMPD3 (IntAct/BioGRID) [PMID 28514442]; TIAM1 (BioGRID) [PMID 32203420]; TIRAP (IntAct/BioGRID) [PMID 26186194, 28514442].
CAMK2D interacts with TMOD3 (IntAct/BioGRID) [PMID 32707033]; TNPO2 (IntAct/BioGRID) [PMID 25416956, 31515488]; TNPO3 (IntAct/BioGRID) [PMID 32296183]; TP53INP1 (IntAct) [PMID 29426014]; TPRN (IntAct/BioGRID) [PMID 28514442, 33961781]; TRIM67 (BioGRID) [PMID 36215168]; TRIP13 (IntAct/BioGRID) [PMID 32707033]; TRMT61A (IntAct/BioGRID) [PMID 28514442, 33961781]; TSHR (BioGRID) [PMID 26186194]; TSR3 (IntAct/BioGRID) [PMID 28514442]; TTC5 (IntAct/BioGRID) [PMID 25416956, 31515488, 32296183]; TUBG1 (IntAct/BioGRID) [PMID 32707033]; UBE2I (BioGRID) [PMID 32296183]; UBR5 (IntAct) [PMID 29426014]; UNG (IntAct/BioGRID) [PMID 28514442, 33961781]; UNK (IntAct) [PMID 29426014]; USP13 (IntAct) [PMID 29426014]; VARS1 (IntAct) [PMID 29426014]; VIM (HPRD) [PMID 10852918]; WASF2 (IntAct) [PMID 29426014]; WASF3 (IntAct/BioGRID) [PMID 21988832]; WBP2 (IntAct) [PMID 29426014]; WDR76 (IntAct/BioGRID) [PMID 27248496, 28514442, 33961781]; WNT4 (BioGRID) [PMID 26186194]; WWOX (BioGRID) [PMID 30619736].
CAMK2D interacts with YWHAE (IntAct) [PMID 36931259]; YWHAG (IntAct) [PMID 32873725]; ZBTB2 (IntAct/BioGRID) [PMID 28514442, 33961781]; ZNF750 (BioGRID) [PMID 25228645]; ZNF843 (IntAct/BioGRID) [PMID 28514442, 33961781]; ZRANB1 (BioGRID) [PMID 35944360]; ZRANB3 (IntAct/BioGRID) [PMID 28514442, 33961781]; ZYX (IntAct) [PMID 29426014].
CAMK2D is in a complex with CREBBP (CORUM) [PMID 15607978]; HES1 (CORUM) [PMID 15607978]; KAT2B (CORUM) [PMID 15607978]; NONO (CORUM) [PMID 15607978]; PARP1 (CORUM) [PMID 15607978]; POLR2A (CORUM) [PMID 15607978]; SRC (CORUM) [PMID 15607978].